GO term: regulation of actomyosin contractile ring contraction
Species: Caenorhabditis elegans
Database: Gene Ontology annotations
Description: Any process that modulates the frequency, rate or extent of contraction of the actomyosin ring involved in cytokinesis that takes place as part of a cell cycle.
Identifier: GO:0031991
Synonyms: regulation of actomyosin contractile ring constriction; regulation of contractile ring contraction involved in cell cycle cytokinesis
Parent terms: is a cytokinetic process; is a regulation of cytokinetic process
Regulates: regulates actomyosin contractile ring contraction
Aspect: biological process
Evidence codes: IGI genetic interaction; IMP mutant phenotype

Genes annotated directly (3):
- par-4 (Serine/threonine-protein kinase par-4): involved in, IMP PMID:21276723
- zen-4 (Kinesin-like protein): involved in, IGI with cyk-1 PMID:11050384; IMP PMID:11050384; IMP PMID:9693365
- air-2 (Aurora/IPL1-related protein kinase 2): involved in, IGI with cyk-1 PMID:11050384; IMP PMID:11050384
